apical dendrite
Rattus norvegicus, Gene Ontology annotations

A dendrite that emerges near the apical pole of a neuron. In bipolar neurons, apical dendrites are located on the opposite side of the soma from the axon.

Identifier: GO:0097440
Parent terms: is a dendrite
Child terms with annotated genes: apical distal dendrite (1)
Aspect: cellular component
Evidence codes: IDA direct assay; IEA electronic annotation; ISO sequence orthology; ISS sequence or structural similarity

Genes annotated directly (29):
- Rasgrf1 (RAS protein-specific guanine nucleotide-releasing factor 1): located in, IDA PMID:12538592
- Myo1d (myosin ID): located in, IDA (part of dorsal plus ventral thalamus; part of pyramidal neuron) PMID:8034741
- Cask (calcium/calmodulin dependent serine protein kinase): located in, IDA PMID:9660869
- Ykt6 (YKT6 vesicular SNARE protein): located in, IDA PMID:12589064
- Enpp1 (ectonucleotide pyrophosphatase/phosphodiesterase 1): located in, IDA PMID:17046728
- Opcml (opioid binding protein/cell adhesion molecule-like): located in, IDA PMID:12617969
- Cpeb3 (cytoplasmic polyadenylation element binding protein 3): located in, ISO
- Grin2b (glutamate ionotropic receptor NMDA type subunit 2B): located in, IDA PMID:12654351
- Map1b (microtubule-associated protein 1B): located in, IDA (part of cortical layer IV; part of cortical layer V; part of cortical layer VI) PMID:10640627
- Fas (Fas cell surface death receptor): located in, IDA PMID:10024361
- Map2 (microtubule-associated protein 2): is active in, ISO
- Nefh (neurofilament heavy chain): located in, IDA PMID:27457532
- Negr1 (neuronal growth regulator 1): located in, IDA PMID:12617969
- Clu (clusterin): located in, ISS; ISO
- Slc1a1 (solute carrier family 1 member 1): located in, IDA (part of hippocampal neuron; part of CA1 field of hippocampus) PMID:10701825
- Hcn1 (hyperpolarization-activated cyclic nucleotide-gated potassium channel 1): located in, IDA PMID:19458150
- Slc17a8 (solute carrier family 17 member 8): located in, IDA PMID:15163690
- Arpc2 (actin related protein 2/3 complex, subunit 2): located in, IDA PMID:18509026
- Elavl4 (ELAV like RNA binding protein 4): located in, IDA PMID:15519747
- Itsn1 (intersectin 1): located in, IDA PMID:12548702
- Ptpn6 (protein tyrosine phosphatase, non-receptor type 6): located in, IDA PMID:11157073
- Kif5a (kinesin family member 5A): located in, IDA PMID:9349526
- Whrn (whirlin): located in, IDA PMID:12641734
- Slc7a10 (solute carrier family 7 member 10): located in, IDA PMID:15026164
- Flna (filamin A): located in, IDA PMID:22434607
- Ptk2b (protein tyrosine kinase 2 beta): located in, IDA (part of cerebral cortex) PMID:10583467
- Ppargc1a (PPARG coactivator 1 alpha): located in, IDA PMID:17335037
- Rgs12 (regulator of G-protein signaling 12): located in, IDA PMID:16819986
- Nsmf (NMDA receptor synaptonuclear signaling and neuronal migration factor): located in, IDA PMID:21364755

Genes annotated directly: located in, IEA; ISO (4):
- Neurl1 (neuralized E3 ubiquitin protein ligase 1)
- Osbp2 (oxysterol binding protein 2)
- Sez6 (seizure related 6 homolog)
- Slc4a10 (solute carrier family 4 member 10)
